microRNA set: TRIM71
Species: Homo sapiens
Database: miEAA, miRTarBase mature

microRNAs (102):
- hsa-miR-6881-5p
- hsa-miR-4770
- hsa-miR-3927-3p
- hsa-miR-1252-5p
- hsa-miR-96-5p
- hsa-miR-452-3p
- hsa-miR-4759
- hsa-miR-6780a-3p
- hsa-miR-6780b-5p
- hsa-miR-5680
- hsa-miR-3117-3p
- hsa-miR-6086
- hsa-miR-4653-3p
- hsa-miR-6855-5p
- hsa-miR-4311
- hsa-miR-651-3p
- hsa-miR-4689
- hsa-miR-3666
- hsa-let-7d-5p
- hsa-miR-4295
- hsa-miR-125b-5p
- hsa-miR-3935
- hsa-miR-4677-3p
- hsa-miR-130a-3p
- hsa-miR-17-5p
- hsa-miR-203a-3p
- hsa-let-7c-5p
- hsa-miR-4495
- hsa-miR-6734-3p
- hsa-miR-4325
- hsa-miR-133b
- hsa-miR-1276
- hsa-miR-1298-3p
- hsa-miR-4679
- hsa-miR-6819-5p
- hsa-miR-4671-3p
- hsa-miR-1243
- hsa-miR-4468
- hsa-miR-2115-3p
- hsa-miR-637
- hsa-miR-2110
- hsa-miR-4761-3p
- hsa-miR-6868-3p
- hsa-miR-4458
- hsa-miR-98-5p
- hsa-miR-3156-5p
- hsa-miR-1224-5p
- hsa-miR-3908
- hsa-miR-202-3p
- hsa-miR-1271-5p
- hsa-miR-3614-5p
- hsa-miR-6831-5p
- hsa-let-7e-5p
- hsa-miR-6839-5p
- hsa-miR-3169
- hsa-miR-6812-5p
- hsa-miR-4473
- hsa-miR-377-5p
- hsa-let-7a-5p
- hsa-miR-133a-3p
- hsa-miR-3150b-3p
- hsa-let-7b-5p
- hsa-miR-6737-5p
- hsa-miR-655-5p
- hsa-miR-3915
- hsa-miR-1256
- hsa-miR-4708-5p
- hsa-miR-3667-3p
- hsa-miR-3686
- hsa-miR-4725-3p
- hsa-miR-8083
- hsa-miR-4503
- hsa-miR-4784
- hsa-miR-593-5p
- hsa-miR-4700-5p
- hsa-miR-34c-3p
- hsa-miR-7155-5p
- hsa-miR-5587-5p
- hsa-let-7i-5p
- hsa-miR-130b-3p
- hsa-miR-301a-3p
- hsa-miR-8089
- hsa-miR-378j
- hsa-let-7g-5p
- hsa-miR-4271
- hsa-miR-143-3p
- hsa-miR-182-5p
- hsa-miR-5093
- hsa-miR-6792-5p
- hsa-miR-2278
- hsa-miR-6088
- hsa-miR-301b-3p
- hsa-miR-454-3p
- hsa-miR-183-5p
- hsa-miR-383-5p
- hsa-miR-6858-5p
- hsa-miR-3170
- hsa-miR-4667-5p
- hsa-let-7f-5p
- hsa-miR-5572
- hsa-miR-4500
- hsa-miR-329-5p
